GO term: nucleotide-excision repair factor 3 complex
Species: Drosophila melanogaster
Database: Gene Ontology annotations
Description: One of several protein complexes involved in nucleotide-excision repair; possesses endodeoxynuclease and DNA helicase activities. In S. cerevisiae, it is composed of Rad2p and the core TFIIH-Ssl2p complex (core TFIIH is composed of Rad3p, Tfb1p, Tfb2p, Ssl1p, Tfb4p and Tfb5p. Note that Ssl2p is also called Rad25p).
Identifier: GO:0000112
Synonyms: NEF3 complex
Parent terms: is a nucleotide-excision repair complex
Aspect: cellular component
Evidence codes: IBA biological aspect of ancestor

Genes annotated directly (1):
- hay (haywire): part of, IBA
